GO term: phosphatase regulator activity
Species: Canis lupus familiaris
Database: Gene Ontology annotations
Description: Binds to and modulates the activity of a phosphatase, an enzyme which catalyzes of the removal of a phosphate group from a substrate molecule.
Identifier: GO:0019208
Parent terms: is a enzyme regulator activity
Child terms with annotated genes: phosphatase activator activity (17); phosphatase inhibitor activity (37); protein phosphatase regulator activity (79)
Aspect: molecular function
Evidence codes: IBA biological aspect of ancestor; IEA electronic annotation

Genes annotated directly (1):
- BMP2K (BMP2 inducible kinase): enables, IBA; IEA

Genes annotated directly: enables, IEA (5):
- NRARP (NOTCH regulated ankyrin repeat protein)
- PPP1R12A (protein phosphatase 1 regulatory subunit 12A)
- PPP1R12B (protein phosphatase 1 regulatory subunit 12B)
- PPP1R12C (protein phosphatase 1 regulatory subunit 12C)
- PPP1R16B (protein phosphatase 1 regulatory subunit 16B)

Further genes annotated to more specific terms (81):
PPME1, URI1, YWHAE, PPP1R17, ENSA, PABIR3, PHACTR3, PPP1R2C, PPP1R3B, LOC491791, GNA12, PABIR2, STYX, PPP2R2C, PHACTR4, MGAT5, ANP32E, PPP1R2, PPP2R5A, LOC488929, CSNK2A1, PHACTR1, PPP6R1, PPP2R5C, A0A8I3S1E4,
A0A8I3MLK6, PPP1R14C, TPRN, PPP6R3, PPP2R5D, LMTK2, IGBP1, PPP1R15A, PPP2R5B, CRY2, PPP1R10, PPP4R2, LOC100684762, LOC488909, DMPK, PPP2R2B, PPP1R15B, RCAN2, RCAN1, GTF2F1, PPP1R8, PPP2R1B, PTPA, PPP2R5E, PPP4R4,
IGFBP3, PPP1R14D, CDCA2, PPP6R2, LGALS3, PPP2R2A, PPP1R11, PPP2R3B, ARPP19, CNEP1R1, A0A8I3QRP8, PPP1R1A, PPP2R1A, PPP2R3A, PHACTR2, PPP1R14B, B3GAT3, AMBRA1, PPP1R14A, LOC477273, PPP4R3A, PPP4R1, A0A8I3MLN3, PPP1R1C, CIP2A,
WBP11, PPP1R1B, VRK3, RCAN3, PPP2R2D, PPP4R3B
